# PAX5

Organism: Homo sapiens
Source: miEAA, miRTarBase mature

microRNAs (35):
- hsa-miR-6130
- hsa-miR-6867-5p
- hsa-miR-335-3p
- hsa-miR-4455
- hsa-miR-767-5p
- hsa-miR-6127
- hsa-miR-574-5p
- hsa-miR-3126-5p
- hsa-miR-139-3p
- hsa-miR-6890-5p
- hsa-miR-153-5p
- hsa-miR-6875-5p
- hsa-miR-764
- hsa-miR-620
- hsa-miR-548m
- hsa-miR-4531
- hsa-miR-6129
- hsa-miR-3675-5p
- hsa-miR-1270
- hsa-miR-6730-5p
- hsa-miR-6133
- hsa-miR-4666a-5p
- hsa-miR-1321
- hsa-miR-4739
- hsa-miR-7106-5p
- hsa-miR-4710
- hsa-miR-6834-5p
- hsa-miR-1305
- hsa-miR-3934-5p
- hsa-miR-4756-5p
- hsa-miR-3130-3p
- hsa-miR-125a-3p
- hsa-miR-4510
- hsa-miR-3714
- hsa-miR-7109-3p
